Z4.pap hermaphrodite
Caenorhabditis elegans, Alliance of Genome Resources curated wild-type expression

Posterior epithelial sheath cell of distal arms, no muscle fibers, of pedigree Z4.pap.

Identifier: WBbt:0004502
Parent terms: is a posterior epithelial sheath cell of distal gonadal arms

Genes expressed here (1):
- lin-12 (lin-12/Notch intracellular domain): (Nematoda Life Stage, in situ reporter) PMID:8647389
